Organism: Mus musculus
Source: miEAA, GO Annotations indirect mature

microRNAs (1):
- mmu-miR-7b-5p

microRNA set: cardiolipin synthase activity (GO:0008808)
